Organism: Caenorhabditis elegans
Source: Alliance of Genome Resources curated wild-type expression

Genes expressed here (10):
- glt-1 (Excitatory amino acid transporter): (Nematoda Life Stage, in situ reporter) PMID:31015396
- hlh-17 (Helix-loop-helix protein 17): (Nematoda Life Stage, in situ reporter) PMID:18508862; (Nematoda Life Stage, in situ reporter) PMID:16014321
- inx-11 (Innexin;Innexin-11): (Nematoda Life Stage, in situ reporter) PMID:19621339
- inx-13 (Innexin): (Nematoda Life Stage, in situ reporter) PMID:19621339
- inx-3 (Innexin-3): (Nematoda Life Stage, in situ reporter) PMID:19621339
- inx-5 (Innexin-5): (Nematoda Life Stage, in situ reporter) PMID:19621339
- nas-11 (Zinc metalloproteinase nas-11): (Nematoda Life Stage, in situ reporter) PMID:20109220
- nhr-57 (Nuclear hormone receptor family member nhr-57): (Nematoda Life Stage, in situ reporter) PMID:10545240
- ptr-10 (SSD domain-containing protein): (Nematoda Life Stage, in situ reporter) PMID:18508862
- sng-1 (Synaptogyrin homolog 1): (Nematoda Life Stage, in situ reporter) PMID:21689733

Structure: CEPshVR
Cephalic sheath, sheet-like processes envelop meuropil of the ring and part of ventral ganglion
Identifier: WBbt:0004923
Parent terms: is a embryonic cell; is a cephalic sheath cell; part of anterior ganglion (post); part of cephalic sensillum ventral right
